Organism: Xenopus tropicalis
Source: Gene Ontology annotations
Aspect: biological process
Evidence codes: IBA biological aspect of ancestor; IEA electronic annotation

Genes annotated directly (4):
- rnf138 (ring finger protein 138): involved in, IBA
- rbbp8 (retinoblastoma binding protein 8): involved in, IBA
- rad52 (RAD52 homolog, DNA repair protein): acts upstream of or within, IEA
- helq (helicase, POLQ like): involved in, IBA

GO term: DNA double-strand break processing involved in repair via single-strand annealing
The 5' to 3' exonucleolytic resection of the DNA at the site of the break to form a 3' single-strand DNA overhang that results in the repair of a double strand break via single-strand annealing.
Identifier: GO:0010792
Parent terms: is a DNA double-strand break processing; part of double-strand break repair via single-strand annealing
